# negative regulation of epithelial cell proliferation

Organism: Macaca mulatta
Source: Gene Ontology annotations
Aspect: biological process
Evidence codes: IEA electronic annotation; ISS sequence or structural similarity

Any process that stops, prevents or reduces the rate or extent of epithelial cell proliferation.

Genes annotated directly (6):
- HPN (hepsin): involved in, ISS; IEA
- MTSS1 (MTSS I-BAR domain containing 1): involved in, ISS
- NKX3-1 (NK3 homeobox 1): involved in, ISS
- SOX9 (SRY-box transcription factor 9): involved in, ISS
- TGFB1 (transforming growth factor beta 1): involved in, IEA; ISS
- TGFB2 (transforming growth factor beta 2): involved in, ISS; IEA

Genes annotated directly: involved in, IEA (20):
- IL26 (interleukin 26)
- DUSP10 (dual specificity phosphatase 10)
- B2M (beta-2-microglobulin)
- TMIGD1 (transmembrane and immunoglobulin domain containing 1)
- CDC73 (cell division cycle 73)
- DAB2IP (DAB2 interacting protein)
- KRT4 (keratin 4)
- MAGED1 (MAGE family member D1)
- DSC1 (desmocollin 1)
- AQP11 (aquaporin 11)
- SFRP2 (secreted frizzled related protein 2)
- CDK6 (cyclin dependent kinase 6)
- PEX2 (peroxisomal biogenesis factor 2)
- LOC709988
- MCC (MCC regulator of WNT signaling pathway)
- CDKN1C (cyclin dependent kinase inhibitor 1C)
- GDF5 (growth differentiation factor 5)
- RUNX3 (RUNX family transcription factor 3)
- TINF2 (TERF1 interacting nuclear factor 2)
- SFRP1 (secreted frizzled related protein 1)

Further genes annotated to more specific terms (41):
- ATP5F1A (ATP synthase F1 subunit alpha)
- TNMD (tenomodulin)
- STAT1 (signal transducer and activator of transcription 1)
- PTPRM (protein tyrosine phosphatase receptor type M)
- ATP5IF1 (ATP synthase inhibitory factor subunit 1)
- ROBO1 (roundabout guidance receptor 1)
- CAV2 (caveolin 2)
- CNMD (chondromodulin)
- VDR (vitamin D receptor)
- ALOX5 (arachidonate 5-lipoxygenase)
- APOE (apolipoprotein E)
- TNF (tumor necrosis factor)
- SULF1 (sulfatase 1)
- NFIB (nuclear factor I B)
- BRCA2 (BRCA2 DNA repair associated)
- KRIT1 (KRIT1 ankyrin repeat containing)
- GATA6 (GATA binding protein 6)
- KLF9 (KLF transcription factor 9)
- VASH1 (vasohibin 1)
- MEF2C (myocyte enhancer factor 2C)
- FGFR2 (fibroblast growth factor receptor 2)
- PDCD10 (programmed cell death 10)
- MMRN2 (multimerin 2)
- THBS1 (thrombospondin 1)
- MED1 (mediator complex subunit 1)
- PTPRK (protein tyrosine phosphatase receptor type K)
- AIMP1 (aminoacyl tRNA synthetase complex interacting multifunctional protein 1)
- ACVRL1 (activin A receptor like type 1)
- GATA3 (GATA binding protein 3)
- ATOH8 (atonal bHLH transcription factor 8)
- SNAI2 (snail family transcriptional repressor 2)
- NGFR (nerve growth factor receptor)
- GDF2 (growth differentiation factor 2)
- SYNJ2BP (synaptojanin 2 binding protein)
- SPARC (secreted protein acidic and cysteine rich)
- KIR2DS4 (killer cell immunoglobulin like receptor, two Ig domains and short cytoplasmic tail 4)
- CAV1 (caveolin 1)
- APOH (apolipoprotein H)
- RGCC (regulator of cell cycle)
- DLL4 (delta like canonical Notch ligand 4)
- FLT1 (fms related receptor tyrosine kinase 1)

Identifier: GO:0050680
Synonyms: down regulation of epithelial cell proliferation; down-regulation of epithelial cell proliferation; downregulation of epithelial cell proliferation
Parent terms: is a negative regulation of cell population proliferation; is a regulation of epithelial cell proliferation
Regulates: negatively regulates epithelial cell proliferation
Child terms with annotated genes: negative regulation of endothelial cell proliferation (29); negative regulation of keratinocyte proliferation (6); negative regulation of mammary gland epithelial cell proliferation (4); negative regulation of epithelial cell proliferation involved in prostate gland development (1); negative regulation of sebum secreting cell proliferation (1); negative regulation of epithelial cell proliferation involved in lung morphogenesis (1)
